GO term: response to freezing
Species: Arabidopsis thaliana
Database: Gene Ontology annotations
Description: Any process that results in a change in state or activity of a cell or an organism (in terms of movement, secretion, enzyme production, gene expression, etc.) as a result of a freezing stimulus, temperatures below 0 degrees Celsius.
Identifier: GO:0050826
Parent terms: is a response to cold
Child terms with annotated genes: cellular response to freezing (3)
Aspect: biological process
Evidence codes: IBA biological aspect of ancestor; IDA direct assay; IEP expression pattern; IMP mutant phenotype

Genes annotated directly (24):
- OLEO2 (oleosin 2): acts upstream of or within, IMP PMID:18485063 | involved in, IBA
- SCRM2 (basic helix-loop-helix (bHLH) DNA-binding superfamily protein): acts upstream of or within, IMP PMID:19026725
- COR15A (cold-regulated 15a): acts upstream of or within, IDA PMID:1567390
- MPK6 (MAP kinase 6): acts upstream of or within, IMP PMID:29056553
- SIZ1 (DNA-binding protein with MIZ/SP-RING zinc finger, PHD-finger and SAP domain-containing protein): acts upstream of or within, IMP PMID:17416732
- AT1G16670 (Protein kinase superfamily protein): involved in, IMP PMID:28344081
- MYB14 (myb domain protein 14): involved in, IMP PMID:24415840
- SFR2 (Glycosyl hydrolase superfamily protein): acts upstream of or within, IMP PMID:18466306 | involved in, IEP PMID:15258268
- DDF1 (Integrase-type DNA-binding superfamily protein): acts upstream of or within, IMP PMID:21421412
- ICE1 (basic helix-loop-helix (bHLH) DNA-binding superfamily protein): acts upstream of or within, IMP PMID:17416732
- ACD6 (ankyrin repeat family protein): involved in, IMP PMID:19959255
- SAL1 (SAL1 phosphatase-like protein): acts upstream of or within, IMP PMID:11485991
- OLEO4 (oleosin 4): acts upstream of or within, IMP PMID:18485063 | involved in, IBA
- LEA7 (Late embryogenesis abundant protein (LEA) family protein): involved in, IDA PMID:25988244
- ACBP6 (acyl-CoA-binding protein 6): acts upstream of or within, IMP PMID:18621979
- OLEO1 (oleosin 1): acts upstream of or within, IMP PMID:18485063
- TIL (temperature-induced lipocalin): involved in, IMP PMID:18671872
- AT3G01570 (Oleosin family protein): involved in, IBA
- GRF8: involved in, IMP PMID:28344081
- MPK3 (mitogen-activated protein kinase 3): acts upstream of or within, IMP PMID:29056553
- ESK1 (trichome birefringence-like protein (DUF828)): acts upstream of or within, IMP PMID:17316173
- GRF3: involved in, IMP PMID:25122152
- GRF6: involved in, IMP PMID:28344081
- EICBP.B (ethylene induced calmodulin binding protein): acts upstream of or within, IMP PMID:19270186 | involved in, IMP PMID:19270186; IMP PMID:23581962

Further genes annotated to more specific terms (3):
DREB26, Rap2.6L, AT3G55580
